Organism: Homo sapiens
Source: ChEA3 tissue library, pancreas
Content: genes co-expressed with the factor in samples of this tissue

Co-expressed genes (300):
CRX, DLEU1, IDO2, ADRA1A, CD300LG, PLA2G2C, TCF23, NANOG, TMEM78, PDCD6IPP2, WNT9B, SPATA21, NLRP8, LRTOMT, DTWD1, ISLR2, DOCK8-AS1, RP11-176H8.1, FAM227B, RP11-153I24.5, GPR37L1, BNIP3P28, AC073065.3, PPP5D1P, BSND,
TVP23A, AC012454.4, YAF2, P2RX5-TAX1BP3, RP11-566K19.12, DAND5, FSD2, HYKK, CA6, TTC16, DRC8, CFAP97D1, FGGY, TMEM266, ASB18, RP11-266L9.1, CYP3A43, BEST1, RP11-111M22.2, PLEKHD1, CYP4F8, SNX22, CEACAM22P, NPAP1P2, DDX25,
CTC-539A10.7, ZNF556, OLA1P2, HMGB1P39, PCDH11Y, GSTZ1, ARSG, RP11-492D6.3, OR7D2, RP11-1016B18.1, MORN3, FRA10AC1, SYNPO2L, TMEM116, ACSL6, LRRN4CL, STMND1, TSPAN10, KCNG4, AC005176.2, ZBTB3, OTUD6A, NPFFR1, AL360294.1, RP11-2I17.1,
RP11-382D8.5, RP11-586D19.1, MRPS17P1, LINC03042, CCL16, ZNF843, AC110926.4, AC105339.1, SLC52A1, SLC36A3, ZNF426, HYPK, RP1-217P22.2, SLC19A4P, GSTO2, ETFBKMT, SPRYD4, RP11-124D2.7, CYP1A2, PINLYP, ABHD1, AP4S1, PDE6A, IL12RB1, TCTN1,
ZIK1P1, C2orf92, AL354828.1, GJD4, NOTO, RYR3, ZNF527, NPAP1, RNF222, SPATA31A7, ENPP6, AGXT, ADIPOQ, RP11-77H9.1, LYPD5, SLIRP-OT1, CTB-167G5.6, MYCBPAP, CD209, HNRNPA1P40, TRPM1, RP11-507M3.1, IHO1, RP11-231P20.2, NAALADL1,
SGK3, ZNF675, RP11-617J18.1, CFAP107, B3GNT4, VENTXP4, CCDC27, DRAXIN, ZNF716, RHBG, PMCHL1, ATP1B4, GPALPP1, ARIH2OS, ANGPT4, VWC2, C12orf76, ATP6V0D2, AC111200.2, RPLP0P2, LRRD1, CATIP, ZNF490, YWHAQP5, ELOCP33,
RP11-339B9.1, HAMP, FTLP6, FBXW10, ZNF19, FAM161B, CLVS1, NUPR1, PAAF1, LILRA2, OR51E2, TVP23C, MTND2P12, ZNF665, KIF6, PXMP4, GLIPR1L2, USP29, TRIM73, RP11-331G2.6, NLRP12, MTCO1P25, SIGLEC8, RP11-804M7.1, FCAR,
CA5A, CCDC38, AC005154.7, INGX, TMEM192, RP11-270M14.1, STPG1, ZNF273, MOV10L1, NR1I3, FAM9B, CCDC28B, GNB5, ZNF599, DET1, ZNF583, AC009967.3, ZSCAN5A, AC025335.1, RIIAD1, NDUFA9, IL10, SLITRK5, NPAP1P3, ATAD3C,
LGSN, RPL23AP82, NAP1L6P, RP5-1198O20.5, ZNF557, ZNF891, SLC1A6, C1orf167, IFT38, SAG, AC019109.1, LRRC57, SPATA31C1, DMAC2L, EFCAB11, LRMDA, KCTD19, CHRNB4, WDR93, FCRL2, FAM177A1, ZNF383, MDS2, MYL10, FAM47E,
SHISAL2A, AMD1P4, ZNF667, RP11-346I3.2, CCDC30, ZBTB8B, DNAAF1, TAF1L, RPAIN, NMNAT1, CCDC32, MRLN, GRM6, MMAB, TSEN2, RP11-466F5.6, OPHN1, LINC00933, RP11-286N22.8, ADGRD2, COA8, ZC3H12D, ASPA, DRC12, PRSS40A,
GUSBP3, DNAJC17, FAM186A, CIBAR1P2, CTD-2521M24.4, FLG2, ZNF70, GPR12, COLEC12, SRARP, SLC24A4, CMB9-22P13.1, HRH4, PTPRVP, SDCCAG8, MTCO3P21, RBFOX3, KLF17, PLA2G4D, FGD5P1, SIGLEC11, ATP1A4, PRDM14, A1BG, HDIP1,
RPS6KL1, PNPLA4, RPL23AP87, LRRC2, AC016712.1, CFAP68, ZNF44, CFAP74, ZNF713, TAS2R4, IGHVII-30-43, STKLD1, ZNF90P3, HSPE1P10, MSANTD1, MLANA, AP006285.1, AP006285.2, SPRYD7, BNIP3P37, CD300LD, ZNF506, RP4-701O16.5, RP11-266I3.1, ATP5MGL

Transcription factor: ZNF835 (zinc finger protein 835)
